Phenotype: Abnormal natural killer cell morphology
Species: Homo sapiens
Database: Human Phenotype Ontology gene annotations
Description: An anomaly of the natural killer cell, which is a lymphocyte that can spontaneously kill a variety of target cells without prior antigenic activation via germline encoded activation receptors. It also regulates immune responses via cytokine release and direct contact with other cells.
Identifier: HP:0012176
Synonyms: Abnormal NK cells; Abnormality of natural killer cells
Parent terms: is a Abnormal lymphocyte morphology
Child terms with annotated genes: Abnormal total natural killer cell count (45)

Genes with this phenotype in their diseases (1):
- LYST (lysosomal trafficking regulator): Chédiak-Higashi syndrome (ORPHA:167, frequent)

Genes in whose patients this phenotype was looked for and not seen (2):
- CD3D (CD3 delta subunit of T-cell receptor complex): immunodeficiency 19 (OMIM:615617, 0/3)
- PRKDC (protein kinase, DNA-activated, catalytic subunit): severe combined immunodeficiency due to DNA-PKcs deficiency (OMIM:615966, 0/1)

Further genes annotated to more specific terms (45):
AK2 AP3B1 B2M CD40LG CD70 COPG1 COPZ1 DCLRE1B DCLRE1C DNMT3B DOCK8 ELF4 FCGR3A GATA2 GINS1 IKBKB IKZF2 IL2RG IL6ST IRF1 ITPR3 JAK3 KNSTRN MAP3K14 MCM10
MCM4 NHEJ1 NLRC4 PGM3 PIK3CD PIK3CG PIK3R1 POLD1 POLD3 PSMB9 PTPRC RAG1 RAG2 RIPK1 SASH3 SP110 SYK TOM1 TOP2B XIAP
